# CAPECITABINE

Organism: Homo sapiens
Source: Harmonizome dataset DGIdb Drug Targets 2026
Set type: drug
Association: protein-drug associations by data aggregation and curation
Measurement: association by data aggregation

Genes (49):
- VPS13D (vacuolar protein sorting 13 homolog D)
- TENM4 (teneurin transmembrane protein 4)
- SSU72 (SSU72 homolog, RNA polymerase II CTD phosphatase)
- PHC1 (polyhomeotic homolog 1)
- CD96 (CD96 molecule)
- NSUN3 (NOP2/Sun RNA methyltransferase 3)
- MAN1A1 (mannosidase alpha class 1A member 1)
- ZMIZ1 (zinc finger MIZ-type containing 1)
- TMEM131L (transmembrane 131 like)
- LMNTD1 (lamin tail domain containing 1)
- CCDC70 (coiled-coil domain containing 70)
- FAT1 (FAT atypical cadherin 1)
- NCOA7 (nuclear receptor coactivator 7)
- ADGRG7 (adhesion G protein-coupled receptor G7)
- SPRY2 (sprouty RTK signaling antagonist 2)
- CCDC77 (coiled-coil domain containing 77)
- ANK3 (ankyrin 3)
- UPB1 (beta-ureidopropionase 1)
- DLG5 (discs large MAGUK scaffold protein 5)
- KHDRBS3 (KH RNA binding domain containing, signal transduction associated 3)
- REV3L (REV3 like, DNA directed polymerase zeta catalytic subunit)
- SIRPA (signal regulatory protein alpha)
- CDX2 (caudal type homeobox 2)
- EXO1 (exonuclease 1)
- SMAD7 (SMAD family member 7)
- COL6A3 (collagen type VI alpha 3 chain)
- MGAT4A (alpha-1,3-mannosyl-glycoprotein 4-beta-N-acetylglucosaminyltransferase A)
- DPYD (dihydropyrimidine dehydrogenase)
- AREG (amphiregulin)
- SLC22A7 (solute carrier family 22 member 7)
- CES1 (carboxylesterase 1)
- SELE (selectin E)
- SLC19A1 (solute carrier family 19 member 1)
- TYMS (thymidylate synthetase)
- MLH1 (mutL homolog 1)
- MSH6 (mutS homolog 6)
- CYP1A1 (cytochrome P450 family 1 subfamily A member 1)
- CYP19A1 (cytochrome P450 family 19 subfamily A member 1)
- ABCG2 (ATP binding cassette subfamily G member 2 (JR blood group))
- UGT1A1 (UDP glucuronosyltransferase family 1 member A1)
- ERBB2 (erb-b2 receptor tyrosine kinase 2)
- ATM (ATM serine/threonine kinase)
- BRAF (B-Raf proto-oncogene, serine/threonine kinase)
- KRAS (KRas proto-oncogene, GTPase)
- PTGS2 (prostaglandin-endoperoxide synthase 2)
- PPARD (peroxisome proliferator activated receptor delta)
- PTEN (phosphatase and tensin homolog)
- TP53 (tumor protein p53)
- PIK3CA (phosphatidylinositol-4,5-bisphosphate 3-kinase catalytic subunit alpha)

Link: https://dgidb.org/results?searchType=drug&searchTerms=CAPECITABINE
